# Primary somatosensory area, mouth

Organism: Mus musculus
Source: Enrichr library Allen Brain Atlas
Set type: genes expressed above or below the brain average in a brain structure
Resource: http://www.brain-map.org/

Up-regulated or higher (301):
Abcd2, Abl1, Acbd6, Ccr9, Aco1, Actn4, Adad1, Adam19, Adamts9, Adra1d, Afap1l1, Aga, Ager, Aggf1, Agmat, Akirin1, Alas2, Alg6, Alkbh8, Ap4s1, Arfgap3, Arhgap25, Arhgef2, Arl15, Arl5c,
Atoh8, Baz2a, Blnk, Bmp1, Bnip3, Brd7, Brip1, Brsk1, C10ORF90, C11ORF57, C12ORF71, C17ORF49, C17ORF59, C17ORF96, C19ORF60, C3ORF14, C6ORF203, C9ORF3, Cab39, Cables1, Cacnb4, Cant1, Cav2, Ccdc117, Ccdc86,
Cchcr1, Ccin, Cckbr, CCL21, Ccng1, Ccnt1, Cdh12, Cep55, Chmp1a, Chrnd, Clec7a, Clps, Clspn, Cnot7, Coch, Col19a1, Commd4, Coq9, Crnkl1, Cry2, Cyp1a2, D130043K22Rik, Dcbld2, Dennd5b, Disc1,
Dlgap3, Dnajc21, Dnase1l1, Dnase2b, Dolpp1, Dpp8, Dpy19l1, Drp2, Drc4, Dtwd1, Dusp3, Dut, Eed, Efhd2, Efna1, Efna5, Eif2b4, Eloc, Entpd5, Exoc8, Extl1, Eya4, Fadd, Fam110d, Fancg,
Fat1, Fat3, Fgd2, Fgfr1op2, Fgl1, Foxo3, Fzd2, G2e3, Gas2l3, Gask1b, Gbp5, Gca, Gcc1, Gipc1, Gmip, Gpr158, Grpr, Gsc2, Hao2, Hddc3, Hes5, Hipk3, Hnrnpf, Hoxa3, Hoxb2,
Hpgds, Hs6st3, Ide, Insm2, Irgq, Irx6, Itgav, Itpa, Jdp2, Katnal1, Kcnb1, Kcnh5, Kcnh7, Kcnq5, Kctd11, KIAA1549L, KIAA1715, Klk5, Klk9, Krt77, Lamb3, Larp1, Leng9, Lgals12, LOC100129361,
Lrrc57, Lrwd1, Ly6e, Macrod2, Meaf6, Med1, Med10, Mef2b, Mertk, Mettl13, Mettl3, Mex3a, Mical1, Mllt3, Mmadhc, Mnx1, Mob1a, Mrpl37, Mrpl4, Mrpl48, Myl4, Myo9b, Myof, Myrip, Naa16,
Nanos2, Ndfip2, Nectin3, Neto2, Neurl4, Nexn, Nfatc4, Arc, Nqo1, Ntm, Opn1sw, Or11h6, Or56a3, Oxsm, Paics, Pak5, Pakap, Paox, Pcdhb4, Pcnx2, Pcsk9, Pde8b, Pdgfa, Pglyrp3, Phrf1,
Pigk, Pik3r5, Pip5k1c, Pir, Pkdrej, Pak1, Plaur, Polr2k, Polr3c, Pou2f2, Ppfia3, Ppm1k, Ppm1l, Prelid2, Prkag1, Prokr1, Ptgs1, Qtman, Rad18, Rbks, Rmnd1, Rnf146, Rnf38, Rorb, Rpp25,
Rtl1, Rufy4, Samd4b, Satb2, Sdk1, Sdr42e1, Sfmbt1, Sgsm3, Sidt1, Slc10a2, Slc25a44, Slc30a4, Slc30a7, Slc4a11, Slitrk5, Slpi, Smap1, Smc4, Snf8, Snrpb2, Snw1, Soat2, Spats2l, Spire1, Srr,
Ssr4, St14, Stard8, Stub1, Sumo1, Synpo2l, Sytl2, Tbc1d7, Tbrg1, Tent2, Thbs4, Tmem132d, Tmem14a, Tmem215, Tmem86a, Tmem88, Tnfrsf11a, Tnfrsf8, Trak2, Trappc2l, Trmt61a, Trpm6, Tsen34, Tspan17, Ttc7,
Tyrobp, Usp10, Utp25, Vmp1, Vps72, Vps8, Wdr12, Wdr33, Wnt10a, Wnt9a, Wsb2, Wwc2, Xrcc6, Ykt6, Ypel3, Yy1, Zbed3, Zbtb45, Zc3h6, Zfp637, Zfp697, Zfp830, Zmat5, Zmynd15, ZNF226,
Zw10

Down-regulated or lower (300):
Dpysl3, Immp2l, Pabpc4, Amigo2, Fads1, Glra1, Sprr3, Trim56, Col9a1, Sebox, Fhl1, Mfsd2a, Dcn, Frrs1, Krt81, Naga, Rftn1, Fos, Nodal, Prr18, Tafa4, Get1, Plek2, Tspan8, Fam76b,
Sparc, Pcdhb1, Bcs1l, Slc17a6, Ccdc137, Prrx2, Atp13a4, Kif6, Mfsd6l, Asb10, Serpinf1, Gpt2, Junb, Ldlr, Myl12b, Mogat1, Tspo, Fbxl4, Fbxo36, Glra2, Kcnh8, Slc25a41, Aida, Ubqlnl, Ino80d,
Tulp4, Rnf128, Amy2b, Rgs3, Syt4, Cdc45, Ube3a, P2ry1, Cd74, Or1m1, Lgals3bp, Cdhr4, Jarid2, Styxl1, Zbtb20, Dock11, Wdr31, Clrn3, Tyr, Adgrv1, Kcne3, Nrf1, Rasgrp3, Sec61g, Zfp608,
Igsf10, RNASET2, Abcc6, Axin1, Tnfrsf14, Slc35b2, Odad4, Rnase4, Gzmk, Cfl2, Zxdc, Shd, Insl5, Spint2, Tfpi, Mtrr, SERPINB1, Ahcyl2, Mmp7, Gfra1, Pappa, Pofut2, Samhd1, Dpysl5, Dock6,
Pcbp3, Chd7, N4bp2, Prkn, Rgs16, Slc2a4, Mki67, Odf2l, Fcgr2b, Jun, Creb3l1, Exoc6, Ngb, Mgmt, Gpc5, Clec14a, Klkb1, C2ORF61, Nol7, Slc29a1, D2hgdh, Mtm1, Hdc, S100a16, Rec8,
Odf4, Daam2, Il22ra1, APOBEC3B, Ghr, Plxdc2, Il17rc, Nr2e3, Tmem184b, Ece2, Ccdc77, Hmga1, Il17rb, Mmp15, Fam184a, Klf2, Ddc, Mc3r, Cdkn1a, Slc39a12, Ppp4c, Sox13, Tex11, Ppp2r2b, Zfp263,
Shisal1, Cldn12, Smpd2, Hopx, Mfng, Vegfd, Rpusd4, Elf2, Pjvk, Baiap3, Aqp4, Samd14, Ak8, Tmem14c, Apeh, Gnat1, Pigt, Grb10, Mkrn1, Cd81, Mob3b, Clptm1l, Sntb1, Or6s1, Leo1,
Suv39h2, Rac3, Ung, Isyna1, Cachd1, Tjp3, Atf3, Stat3, Cdkn2c, Dpagt1, Cd200r1, Ufc1, Pym1, Vat1l, Masp2, Zng1, Gjb6, Ptges3l, Spata22, Pdlim2, Apool, Nr4a2, Nek5, Serping1, Glra3,
Arl10, Thumpd1, Ccdc106, Zfp423, Iqcf5, Cyb561d2, Ssbp1, Cd69, Siral2, Slc11a2, Hmgcs2, Nfil3, Slc34a1, Zic5, Uros, Hormad1, Il4, Lmx1b, Tmx1, Sema4d, Zcchc12, Chrm5, Padi2, Gpr22, Tshb,
Poc1b, Fam89b, C16ORF62, Snx4, Cmtm8, Arrdc1, Vwce, Il13ra1, Actr5, Hspb8, Styxl2, Fpgs, Ucp2, Sytl3, Nts, Elof1, Notch3, Gpx7, Tppp3, Magel2, Pla2g1b, Mapk3, Tmem106c, Kirrel2, Lrig1,
Bet1, Gli3, Scand1, Fchsd2, Naglu, Itih3, Prss42, Crlf2, Rimklb, Dlk1, Lhfpl3, Klhl34, Fgfr1, Slc18a1, Colec11, Pla2g12a, Higd1a, Vav1, Wnt2b, Pde1c, Tmbim1, Snx20, Alppl2, Anxa2, Fzd8,
Msl1, Tube1, Fam170b, Tmem176a, Kcnd3, C1ql2, Castor1, Cyp26b1, Mlc1, Clic6, Slc13a3, Lilrb4a, Gtf2a1, Slc5a3, Igf2, ZNF778, Trabd, Fabp12, Sass6, Tbkbp1, Glp1r, Izumo3, Parvg, Htr2c, Gmps
